# metencephalon ventricular layer

Organism: Mus musculus
Source: Alliance of Genome Resources curated wild-type expression
Aspect: anatomical structure
Further genes annotated only to more specific terms: 570

Genes expressed here (13):
- Bmpr1b (bone morphogenetic protein receptor, type 1B): (TS20, RNA in situ) PMID:7750489
- Dll1 (delta like canonical Notch ligand 1): (TS20, RNA in situ) PMID:15927725
- Frs3 (fibroblast growth factor receptor substrate 3): (TS19, RNA in situ) PMID:11335123
- Galnt10 (polypeptide N-acetylgalactosaminyltransferase 10): (TS22, RNA in situ) PMID:11278534
- Gli3 (GLI-Kruppel family member GLI3): (TS22, RNA in situ) PMID:8387379
- Id2 (inhibitor of DNA binding 2): (TS20, RNA in situ) PMID:8224536
- Kirrel2 (kirre like nephrin family adhesion molecule 2): (TS20, RNA in situ) PMID:15927725; (TS20, immunohistochemistry) PMID:15927725
- Msx2 (msh homeobox 2): (TS19, RNA in situ)
- Pax3 (paired box 3): (TS21, RNA in situ) PMID:2022185; (TS19, RNA in situ); 1 more
- Pax5 (paired box 5): (TS19, RNA in situ) PMID:1283313
- Sema3a (sema domain, immunoglobulin domain (Ig), short basic domain, secreted, (semaphorin) 3A): (TS21, RNA in situ) PMID:9204478
- Sema6a (sema domain, transmembrane domain (TM), and cytoplasmic domain, (semaphorin) 6A): (TS21, RNA in situ) PMID:9204478
- Tle3 (transducin-like enhancer of split 3): (TS20, RNA in situ) PMID:8989517

Identifier: EMAPA:32855
Parent terms: is a hindbrain ventricular layer; part of metencephalon lateral wall
Child terms with annotated genes: metencephalon alar plate ventricular layer (384); metencephalon basal plate ventricular layer (398)
